ZNF701 (zinc finger protein 701)
Homo sapiens, ChEA3 tissue library, all tissues

Content: genes co-expressed with the factor in samples of this tissue

Co-expressed genes (300):
PIGW PAX4 CPA6 OTOGL OR7E22P HSP90B2P PHKA1P1 RP11-242D8.2 AC009237.11 ZCCHC8 BCL10 C2orf69 RP11-9E13.4 HDX TMED4 OSBPL9 FBXO36 DNAJC3 AC008072.1 DPH3 NTAN1P2 CHP1 CBR4 ZNF670 ZNF551
RP11-44F14.1 SLC30A7 RP3-336K20__B.2 LARP1P1 TLK1 ELOCP31 N4BP2L2 ZNF626 EIF4E CTCFL KANSL1L STPG1 ZNF595 MDH1B MDM4 POU5F2 C6orf62 ENO4 IFT70B BAG4 ARHGEF38 H1-12P TMEM33 CRLF3 RPP38
RESF1 HTN1 CBX5P1 PDE6A LRIF1 ZNF614 UBR2 GTPBP10 KRT18P7 FNIP1 TPTEP1 RIN2 SDHDP2 CTBS RP11-311D14.1 ZNF761 USP3 TOR1AIP2 SAR1A RAD52 HELB NCK1 PIGBOS1 ZNF791 EIF1AD
EYA3 THUMPD1 PPM1D VMA12 USP15 PPP1CB MTM1 DCUN1D1 FGF13 TMEM209 ZRANB3 RP11-386I23.1 OLA1P3 SKP1 CACUL1 CENPC SENP5 ZNF12 SLX4IP LGALS17A PCDHGA8 PRPF39 EFCAB3 AMN1 ZNF486
KCTD18 TRAPPC11 TBPL1 SMIM8 MYH16 RBM28 ZNF630 HLA-L TCF23 KIAA1586 ZNF267 PTPN2 PARD6B WTAP CFAP69 GCC2 RP11-611O2.3 ZNF555 PABPC1P3 TIGD1 ANAPC1P1 ORC3 C2orf92 TRIM59 ZNF695
ZNF137P RP11-455G16.1 ODR4 NDE1P2 FAM9C ALPK1 TCAM1P RP11-95J11.1 BET1 F2RL3 PRSS16 ZNF619 CSTF1 PPIAL4F MIER1 PGBD2 SETP8 PDXDC2P ZNF519 ZNF525 DCP2 PRMT1P1 SLC22A25 CWC25 ZNF101
HAUS3 LHFPL5 TOE1 GLULP5 HBP1 CCDC169 NOCT RP11-252A24.2 ZNF442 INPP5B CSNK1A1 ZNF93 PTEN CATSPERG PHF20L1 RPL31P47 ZNF281 CTD-2554C21.2 ZNF675 DISC1 CAPZA1 ZBTB49 ZNF121 SCART1 TRA2A
ZNF788P TRMT10B SSX1 PDCD10 RP1-76C18.1 MOB1A ZNF23 RAB21 ICE2 MPV17L ANKRD10 FDPSP3 APIP LBHD1 ABRAXAS1 C1orf56 RP11-646I6.3 AL109923.1 BSND SP7 ZNF99 ACRV1 NEIL1 ZBED8 PLEKHA3P1
FOXL2NB RRN3P1 CWF19L1 RP11-1017G21.3 CTD-2311M21.2 SEC22B LINS1 PRDM7 POTEC SHISAL2A PDZK1IP1 PPP2R5C MRPS17 ETNK1 DTWD1 TPH2 SKIL CCDC186 C12orf60 SHPRH ZNF587 INO80C RO60 ESCO1 FICD
NLRP12 ZNF543 LSM12 CCDC138 SMG1P4 ZNF430 ZNF43 ZMYM5 TBC1D15 RP11-700P18.1 PSMC6 TRPM6 BARD1 SCAF11 JMJD1C RARS2 FRG1HP CNOT9 MORC3 NDUFA9 ARHGAP28 ZNF233 SLC25A53 INO80D RABGAP1L
AC141586.5 ZNF468 SUGT1P3 CCDC160 NUP54 TMC2 CALR4P METTL6 RP11-515E23.1 FBXL13 ZNF433 ATP6AP1L SLFN12L STX17 LLPH CT55 RP11-345J4.5 UBE2B PSMA3 PSPHP1 PPP4R1L BZW1 SAT1 UFD1 ZNF813
ASB3 ZNG1A RP11-157K17.5 ZYG11A ZNF624 ARSG CA13 ZNG1B ZNF845 KCNV1 CATSPERB RP11-345P4.6 STK33 TPM3P9 RIOK2 SSX13P PAPOLG ZFX ZNF841 TUBGCP4 SRSF7 HNF4G DCLRE1C GIPR RPL21P135
